Organism: Mus musculus
Source: miEAA, GO Annotations indirect mature

microRNAs (3):
- mmu-miR-1199-5p
- mmu-miR-129-5p
- mmu-miR-434-3p

microRNA set: protein localization to motile cilium (GO:0120229)
